Organism: Sus scrofa
Source: miEAA, GO Annotations indirect mature

microRNAs (1):
- ssc-miR-199a-5p

microRNA set: caveola (GO:0005901)
